response to oxygen radical (GO:0000305)
Homo sapiens, miEAA, GO Annotations indirect mature

microRNAs (11):
hsa-miR-6762-3p hsa-miR-619-5p hsa-miR-4478 hsa-miR-7851-3p hsa-miR-17-3p hsa-miR-6765-3p hsa-miR-6506-5p hsa-miR-671-5p hsa-miR-5191 hsa-miR-3929 hsa-miR-106b-5p
